axolemma (GO:0030673)
Mus musculus, miEAA, GO Annotations indirect mature

microRNAs (80):
mmu-miR-669m-5p mmu-miR-377-3p mmu-miR-144-3p mmu-miR-466j mmu-miR-199b-3p mmu-miR-466h-5p mmu-miR-467f mmu-miR-466i-5p mmu-miR-148b-3p mmu-miR-15a-5p mmu-miR-297b-5p mmu-miR-466m-5p mmu-miR-466f-3p mmu-miR-669j mmu-miR-466k mmu-miR-149-5p mmu-miR-466n-5p mmu-miR-130b-3p mmu-miR-301a-3p mmu-miR-19b-3p mmu-miR-129-5p mmu-miR-30e-5p mmu-miR-124-3p mmu-miR-130a-3p mmu-miR-582-5p
mmu-miR-669c-3p mmu-miR-1897-5p mmu-miR-340-5p mmu-miR-17-5p mmu-miR-132-3p mmu-miR-24-3p mmu-miR-466d-5p mmu-miR-539-5p mmu-let-7b-5p mmu-miR-466i-3p mmu-miR-669m-3p mmu-miR-327 mmu-miR-3105-5p mmu-miR-297c-5p mmu-miR-542-3p mmu-miR-1192 mmu-miR-19a-3p mmu-miR-145a-5p mmu-miR-152-3p mmu-miR-466l-5p mmu-miR-3065-5p mmu-miR-471-3p mmu-miR-26a-5p mmu-miR-297a-5p mmu-miR-148a-3p
mmu-miR-128-3p mmu-miR-672-3p mmu-miR-335-3p mmu-miR-34b-5p mmu-miR-448-3p mmu-miR-9-5p mmu-miR-3100-3p mmu-miR-136-5p mmu-miR-873a-5p mmu-miR-541-5p mmu-miR-686 mmu-miR-495-3p mmu-miR-301b-3p mmu-miR-466q mmu-miR-223-3p mmu-miR-1306-5p mmu-miR-488-3p mmu-miR-383-5p mmu-miR-5101 mmu-miR-7b-5p mmu-miR-329-3p mmu-miR-590-3p mmu-miR-669i mmu-miR-362-3p mmu-miR-677-5p
mmu-miR-181a-5p mmu-miR-199a-3p mmu-miR-741-3p mmu-miR-425-5p mmu-miR-706
